Organism: Homo sapiens
Source: Enrichr library lncHUB lncRNA Co-Expression
Set type: genes whose expression correlates most with the named gene across public RNA-seq samples
Resource: https://amp.pharm.mssm.edu/lnchub/

Genes (100):
ABCA1 ABCC2 ACSM4 ADAMTS14 ADAP2 AFG2A ATXN3L BDKRB2 CCN4 CCR3 CD163L1 CD209 CR1 CYBB DDI1 DEFB112 DOK6 EID3 ELOA3P EXO1 F13A1 F2RL2 GLDN H1-3 H1-4
H1-5 H2AC11 H2AC12 H2AC13 H2AC14 H2AC15 H2AC16 H2AC17 H2AC20 H2AC21 H2AC4 H2AC7 H2BC10 H2BC13 H2BC15 H2BC17 H2BC7 H2BC9 H3C1 H3C11 H3C12 H3C13 H3C14 H3C15 H3C4
H3C7 H3C8 H4C1 H4C11 H4C12 H4C16 H4C2 H4C4 H4C5 HACE1 HGF KIAA0319 LACC1 LXN MRC1 MTNR1B NAA11 NABP1 NEIL3 NID2 NRG1 NSUN3 OR2A12 OR4D2 OR51M1
OR52B6 OR52E4 OR52E5 OR52E6 OR52E8 OR52N1 OR52N2 OR52N5 OR56B1 OR6J1 OR8B12 OR8K1 RDH10 SACS SGCZ SIGLEC1 SLC7A11 SOST STAB1 STXBP5L TAS2R31 TNS3 TRIM77 TXNRD1 WNT5A

Gene set: NRG1-IT3
